Disease: Epidermolysis Bullosa
Species: Homo sapiens
Database: DisGeNET, all sources
UMLS: C0014527
Class: Congenital Abnormality

Score 0.3 or more (4):
- ITGB4 (integrin subunit beta 4)
- KRT5 (keratin 5)
- KRT14 (keratin 14)
- EXPH5 (exophilin 5)

Score 0.1 to 0.3 (3):
COL7A1, COL17A1, PLEC

Score below 0.1, mostly text-mined (40):
- LAMB3 (laminin subunit beta 3)
- LAMC2 (laminin subunit gamma 2)
- DST (dystonin)
- ITGA6 (integrin subunit alpha 6)
- ITGA3 (integrin subunit alpha 3)
- ACTB (actin beta)
- LAMA3 (laminin subunit alpha 3)
- CEACAM5 (CEA cell adhesion molecule 5)
- DMD (dystrophin)
- DSC2 (desmocollin 2)
- DSC3 (desmocollin 3)
- DSP (desmoplakin)
- EBM (epidermolysis bullosa, macular type)
- FLII (FLII actin remodeling protein)
- GPT (glutamic--pyruvic transaminase)
- HMGB1 (high mobility group box 1)
- HSPG2 (heparan sulfate proteoglycan 2)
- IL1A (interleukin 1 alpha)
- IL1B (interleukin 1 beta)
- IL6 (interleukin 6)
- KRT18 (keratin 18)
- LAD1 (ladinin 1)
- LDLR (low density lipoprotein receptor)
- MMP1 (matrix metallopeptidase 1)
- RPS27A (ribosomal protein S27a)
- CCL21 (C-C motif chemokine ligand 21)
- SDC2 (syndecan 2)
- CXCL12 (C-X-C motif chemokine ligand 12)
- TGM3 (transglutaminase 3)
- TMSB4X (thymosin beta 4 X-linked)
- TP53 (tumor protein p53)
- BEST1 (bestrophin 1)
- PLOD3 (procollagen-lysine,2-oxoglutarate 5-dioxygenase 3)
- TGM5 (transglutaminase 5)
- CD160 (CD160 molecule)
- B3GAT1 (beta-1,3-glucuronyltransferase 1)
- SLCO1B3 (solute carrier organic anion transporter family member 1B3)
- KLHL24 (kelch like family member 24)
- FERMT1 (FERM domain containing kindlin 1)
- ERBIN (erbb2 interacting protein)
